# nicotinamidase activity

Organism: Escherichia coli K-12
Source: Gene Ontology annotations
Aspect: molecular function
Evidence codes: IBA biological aspect of ancestor; IDA direct assay; IEA electronic annotation

Catalysis of the reaction: nicotinamide + H2O = nicotinate + NH4+.

Genes annotated directly (1):
- pncA (nicotinamidase): enables, IDA PMID:29253849; IDA PMID:4399474; IEA; IBA

Identifier: GO:0008936
Parent terms: is a amidase activity
